mal de Meleda
Homo sapiens, GenCC gene-disease validity submissions

Identifier: MONDO:0009552

Genes (1):
- SLURP1 (secreted LY6/PLAUR domain containing 1): strong (autosomal recessive, Ambry Genetics); strong (autosomal recessive, Genomics England PanelApp); strong (autosomal recessive, Labcorp Genetics (formerly Invitae)) PMID:11285253 PMID:19692209; supportive (autosomal recessive, Orphanet) PMID:12483299 PMID:20854438; 2 more
